Eutheria
Homo sapiens, miEAA, MirGeneDB node locus precursor

microRNAs (134):
hsa-mir-105-1 hsa-mir-105-2 hsa-mir-1193 hsa-mir-1197 hsa-mir-1247 hsa-mir-1249 hsa-mir-1264 hsa-mir-127 hsa-mir-1271 hsa-mir-1277 hsa-mir-1296 hsa-mir-1298 hsa-mir-1301 hsa-mir-1307 hsa-mir-134 hsa-mir-1343 hsa-mir-136 hsa-mir-149 hsa-mir-151a hsa-mir-154 hsa-mir-185 hsa-mir-188 hsa-mir-1911 hsa-mir-1912 hsa-mir-197
hsa-mir-2114 hsa-mir-219b hsa-mir-224 hsa-mir-2355 hsa-mir-28 hsa-mir-296 hsa-mir-299 hsa-mir-323a hsa-mir-323b hsa-mir-324 hsa-mir-326 hsa-mir-328 hsa-mir-329-1 hsa-mir-329-2 hsa-mir-330 hsa-mir-331 hsa-mir-335 hsa-mir-337 hsa-mir-339 hsa-mir-342 hsa-mir-345 hsa-mir-346 hsa-mir-361 hsa-mir-362 hsa-mir-369
hsa-mir-371a hsa-mir-372 hsa-mir-373 hsa-mir-374a hsa-mir-374b hsa-mir-376a-1 hsa-mir-376a-2 hsa-mir-376b hsa-mir-376c hsa-mir-377 hsa-mir-378a hsa-mir-379 hsa-mir-380 hsa-mir-381 hsa-mir-382 hsa-mir-409 hsa-mir-410 hsa-mir-411 hsa-mir-412 hsa-mir-421 hsa-mir-423 hsa-mir-431 hsa-mir-432 hsa-mir-433 hsa-mir-448
hsa-mir-450a-1 hsa-mir-450a-2 hsa-mir-450b hsa-mir-452 hsa-mir-485 hsa-mir-486-1 hsa-mir-487a hsa-mir-487b hsa-mir-488 hsa-mir-491 hsa-mir-493 hsa-mir-494 hsa-mir-495 hsa-mir-496 hsa-mir-500a hsa-mir-500b hsa-mir-501 hsa-mir-502 hsa-mir-504 hsa-mir-505 hsa-mir-506 hsa-mir-507 hsa-mir-508 hsa-mir-510 hsa-mir-532
hsa-mir-539 hsa-mir-541 hsa-mir-542 hsa-mir-543 hsa-mir-544a hsa-mir-545 hsa-mir-574 hsa-mir-582 hsa-mir-592 hsa-mir-598 hsa-mir-615 hsa-mir-628 hsa-mir-652 hsa-mir-653 hsa-mir-654 hsa-mir-655 hsa-mir-656 hsa-mir-660 hsa-mir-670 hsa-mir-6715a hsa-mir-676 hsa-mir-708 hsa-mir-744 hsa-mir-758 hsa-mir-760
hsa-mir-769 hsa-mir-874 hsa-mir-876 hsa-mir-877 hsa-mir-885 hsa-mir-889 hsa-mir-935 hsa-mir-95 hsa-mir-9851
